Organism: Danio rerio
Source: Gene Ontology annotations
Aspect: biological process
Evidence codes: ISS sequence or structural similarity

Genes annotated directly (3):
- qki2 (QKI, KH domain containing, RNA binding 2): involved in, ISS
- ilf3b (interleukin enhancer binding factor 3b): involved in, ISS
- qkia (QKI, KH domain containing, RNA binding a): involved in, ISS

GO term: spliceosome-depend formation of circular RNA
Formation of circular RNAs (circRNAs) by back-splicing circularization of pre-mRNAs in a spliceosome-dependent process.
Identifier: GO:0160091
Parent terms: is a mRNA splicing, via spliceosome
